PC(18:3(6Z,9Z,12Z)/20:0)
Homo sapiens, Harmonizome dataset HMDB Metabolites of Enzymes

Link: http://www.hmdb.ca/metabolites/HMDB08175
Set type: metabolite
Association: protein-metabolite associations by manual literature curation
Measurement: association by literature curation

Genes (77):
PITPNM3 PLTP PEBP4 PLD2 PITPNA LPCAT1 PTDSS1 PLD6 PLA2G4D ATP8B1 CHPT1 MOGAT2 PLA2G6 ATP8B2 PLA2G2C BDH1 PLB1 ATP8B3 PLA2G15 ABCB4 ATP10D PLA2G12A PLA2G4A PLSCR1 PLD4
LYPLA1 PEBP1 PLA2G3 APOA5 PLA2G2A LCAT LPCAT2 PCTP SCGB1A1 ATP11C ATP11A PLA2G5 PITPNM2 PLD1 PLA2G10 PEMT PLA2G4E LRAT PLA2G12B LYPLA2 ATP11B PITPNM1 PLSCR5 PLSCR4 PLA2G4B
PLSCR3 CEPT1 PCYT1A PLA2G2D PLA2G2F PCYT1B LPCAT3 ATP10A PLA2G4C ATP8A1 PITPNB ARFGAP1 PLSCR2 CHKA ATP10B SGMS2 PLA2G1B SGMS1 PLCD3 ATP8B4 PLD3 ATP9A PLA2G4F PLA2G2E CLC
PNPLA6 ATP8A2
